Bergmann glia
Mus musculus, PanglaoDB

Organ: Brain
Germ layer: Ectoderm

Canonical markers (40):
- A2m (alpha-2-macroglobulin)
- Acsbg1 (acyl-CoA synthetase bubblegum family member 1)
- Aldh1l1 (aldehyde dehydrogenase 1 family, member L1)
- Dao (D-amino acid oxidase)
- Aqp4 (aquaporin 4)
- Atp7a (ATPase, copper transporting, alpha polypeptide)
- Bicd2 (BICD cargo adaptor 2)
- Btbd17 (BTB domain containing 17)
- Cdc42ep4 (CDC42 effector protein 4)
- Egfr (epidermal growth factor receptor)
- Fabp7 (fatty acid binding protein 7, brain)
- Gdf10 (growth differentiation factor 10)
- Gfap (glial fibrillary acidic protein)
- Gja1 (gap junction protein, alpha 1)
- Gjb6 (gap junction protein, beta 6)
- Gpr37l1 (G protein-coupled receptor 37-like 1)
- Gria1 (glutamate receptor, ionotropic, AMPA1 (alpha 1))
- Gria4 (glutamate receptor, ionotropic, AMPA4 (alpha 4))
- Grin2b (glutamate receptor, ionotropic, NMDA2B (epsilon 2))
- Grin3a (glutamate receptor ionotropic, NMDA3A)
- Grm3 (glutamate receptor, metabotropic 3)
- Hepacam (hepatocyte cell adhesion molecule)
- Hopx (HOP homeobox)
- Itgb1 (integrin beta 1 (fibronectin receptor beta))
- Itih3 (inter-alpha trypsin inhibitor, heavy chain 3)
- Kifbp (kinesin family binding protein)
- Metrn (meteorin, glial cell differentiation regulator)
- Nrxn3 (neurexin III)
- P2rx7 (purinergic receptor P2X, ligand-gated ion channel, 7)
- P2ry1 (purinergic receptor P2Y, G-protein coupled 1)
- Ptch1 (patched 1)
- S100b (S100 protein, beta polypeptide, neural)
- Septin4 (septin 4)
- Slc1a2 (solute carrier family 1 (glial high affinity glutamate transporter), member 2)
- Slc1a3 (solute carrier family 1 (glial high affinity glutamate transporter), member 3)
- Slc4a4 (solute carrier family 4 (anion exchanger), member 4)
- Ttc21b (tetratricopeptide repeat domain 21B)
- Ufl1 (UFM1 specific ligase 1)
- Vim (vimentin)
- Zeb2 (zinc finger E-box binding homeobox 2)

Other markers (1):
Ntsr2
